# TE-8

Organism: Homo sapiens
Source: Harmonizome dataset GDSC Cell Line Gene Expression Profiles
Set type: cell line
Association: gene-cell line associations by differential expression of gene across cell lines
Measurement: gene expression by microarray

A immortal human esophagus-derived cell line cell that has the characteristics: Human cell line derived from esophageal cancer. Moderately differentiated squamous cell carcinoma. TKG0259(Deposited from Tohoku Univ.). (Cell Line Ontology, CLO_0051371)

High expression (149):
- CCDC6 (coiled-coil domain containing 6)
- TBC1D13 (TBC1 domain family member 13)
- NRBF2 (nuclear receptor binding factor 2)
- LANCL2 (LanC like glutathione S-transferase 2)
- ZNF16 (zinc finger protein 16)
- ZFTRAF1 (zinc finger TRAF-type and ring finger containing 1)
- MRPS11 (mitochondrial ribosomal protein S11)
- NDUFA8 (NADH:ubiquinone oxidoreductase subunit A8)
- DEFB126 (defensin beta 126)
- CCL7 (C-C motif chemokine ligand 7)
- ZNF7 (zinc finger protein 7)
- PSMA4 (proteasome 20S subunit alpha 4)
- JMJD1C (jumonji domain containing 1C)
- PTPA (protein phosphatase 2 phosphatase activator)
- MAN1B1 (mannosidase alpha class 1B member 1)
- SEC61G (SEC61 translocon subunit gamma)
- PIP5K1C (phosphatidylinositol-4-phosphate 5-kinase type 1 gamma)
- LIN37 (lin-37 DREAM MuvB core complex component)
- SNUPN (snurportin 1)
- CSTF2T (cleavage stimulation factor subunit 2 tau variant)
- SIRT3 (sirtuin 3)
- AK1 (adenylate kinase 1)
- PDLIM7 (PDZ and LIM domain 7)
- FBXO2 (F-box protein 2)
- TBC1D2 (TBC1 domain family member 2)
- COPE (coat protein complex I subunit epsilon)
- IGF1R (insulin like growth factor 1 receptor)
- CPSF1 (cleavage and polyadenylation specific factor 1)
- HYAL3 (hyaluronidase 3)
- SPTAN1 (spectrin alpha, non-erythrocytic 1)
- NDUFB6 (NADH:ubiquinone oxidoreductase subunit B6)
- UBAC1 (UBA domain containing 1)
- VAMP3 (vesicle associated membrane protein 3)
- SH3GL1 (SH3 domain containing GRB2 like 1, endophilin A2)
- ZNF365 (zinc finger protein 365)
- PSMB7 (proteasome 20S subunit beta 7)
- MORF4L1 (mortality factor 4 like 1)
- UNC45A (unc-45 myosin chaperone A)
- EDC3 (enhancer of mRNA decapping 3)
- TOR1B (torsin family 1 member B)
- ACP2 (acid phosphatase 2, lysosomal)
- GNB5 (G protein subunit beta 5)
- GABRD (gamma-aminobutyric acid type A receptor subunit delta)
- H2BC8 (H2B clustered histone 8)
- MAP2K2 (mitogen-activated protein kinase kinase 2)
- BTBD1 (BTB domain containing 1)
- GSTT2 (glutathione S-transferase theta 2 (gene/pseudogene))
- PARK7 (Parkinsonism associated deglycase)
- ABCA2 (ATP binding cassette subfamily A member 2)
- AP3S2 (adaptor related protein complex 3 subunit sigma 2)
- MTOR (mechanistic target of rapamycin kinase)
- ELP4 (elongator acetyltransferase complex subunit 4)
- AP2M1 (adaptor related protein complex 2 subunit mu 1)
- DOLK (dolichol kinase)
- SLC17A7 (solute carrier family 17 member 7)
- KIAA1614 (KIAA1614)
- AP2A2 (adaptor related protein complex 2 subunit alpha 2)
- POLR2F (RNA polymerase II, I and III subunit F)
- TNRC6B (trinucleotide repeat containing adaptor 6B)
- TIMM23 (translocase of inner mitochondrial membrane 23)
- FAM53C (family with sequence similarity 53 member C)
- PRPF4 (pre-mRNA splicing tri-snRNP complex factor PRPF4)
- KCTD17 (potassium channel tetramerization domain containing 17)
- NANS (N-acetylneuraminate synthase)
- TCFL5 (transcription factor like 5)
- VWA1 (von Willebrand factor A domain containing 1)
- ARID5B (AT-rich interaction domain 5B)
- PEPD (peptidase D)
- FKBP15 (FKBP prolyl isomerase family member 15)
- CYP26A1 (cytochrome P450 family 26 subfamily A member 1)
- PCDHGB5 (protocadherin gamma subfamily B, 5)
- CCL8 (C-C motif chemokine ligand 8)
- PHF20L1 (PHD finger protein 20 like 1)
- TAF7L (TATA-box binding protein associated factor 7 like)
- XRCC6 (X-ray repair cross complementing 6)
- WRAP73 (WD repeat containing, antisense to TP73)
- NDUFS8 (NADH:ubiquinone oxidoreductase core subunit S8)
- CAPNS1 (calpain small subunit 1)
- ADAMTS2 (ADAM metallopeptidase with thrombospondin type 1 motif 2)
- INVS (inversin)
- DOLPP1 (dolichyldiphosphatase 1)
- PCYOX1L (prenylcysteine oxidase 1 like)
- DFFA (DNA fragmentation factor subunit alpha)
- APTX (aprataxin)
- RER1 (retention in endoplasmic reticulum sorting receptor 1)
- IQGAP1 (IQ motif containing GTPase activating protein 1)
- NSMCE2 (NSE2 SUMO ligase component of SMC5/6 complex)
- CYP11A1 (cytochrome P450 family 11 subfamily A member 1)
- PPME1 (protein phosphatase methylesterase 1)
- BRD3 (bromodomain containing 3)
- CLSTN1 (calsyntenin 1)
- CIZ1 (CDKN1A interacting zinc finger protein 1)
- CISD1 (CDGSH iron sulfur domain 1)
- HSPA2 (heat shock protein family A (Hsp70) member 2)
- SCAMP2 (secretory carrier membrane protein 2)
- MED27 (mediator complex subunit 27)
- MTNR1B (melatonin receptor 1B)
- BOK (BCL2 family apoptosis regulator BOK)
- SIRT2 (sirtuin 2)
- ALAD (aminolevulinate dehydratase)
- FADD (Fas associated via death domain)
- NAGK (N-acetylglucosamine kinase)
- PEX10 (peroxisomal biogenesis factor 10)
- ZNF250 (zinc finger protein 250)
- GDF11 (growth differentiation factor 11)
- ZER1 (zyg-11 related cell cycle regulator)
- ATP6V0D1 (ATPase H+ transporting V0 subunit d1)
- HRAS (HRas proto-oncogene, GTPase)
- POP4 (POP4 ribonuclease P/MRP subunit)
- DNM1 (dynamin 1)
- VTI1B (vesicle transport through interaction with t-SNAREs 1B)
- ZSCAN31 (zinc finger and SCAN domain containing 31)
- CALML3 (calmodulin like 3)
- COL5A3 (collagen type V alpha 3 chain)
- PSMD13 (proteasome 26S subunit, non-ATPase 13)
- ARMC9 (armadillo repeat containing 9)
- SYNM (synemin)
- MMP11 (matrix metallopeptidase 11)
- TCEA2 (transcription elongation factor A2)
- RNF139 (ring finger protein 139)
- THOC5 (THO complex subunit 5)
- KRT75 (keratin 75)
- PLPP1 (phospholipid phosphatase 1)
- MFGE8 (milk fat globule EGF and factor V/VIII domain containing)
- ACOT7 (acyl-CoA thioesterase 7)
- MYL9 (myosin light chain 9)
- ICMT (isoprenylcysteine carboxyl methyltransferase)
- NELFCD (negative elongation factor complex member C/D)
- IFNA16 (interferon alpha 16)
- NMB (neuromedin B)
- RXRA (retinoid X receptor alpha)
- RFXANK (regulatory factor X associated ankyrin containing protein)
- PPP6R2 (protein phosphatase 6 regulatory subunit 2)
- TYW2 (tRNA wybutosine-synthesizing protein 2)
- WASHC5 (WASH complex subunit 5)
- CTSV (cathepsin V)
- CSDC2 (cold shock domain containing C2)
- GAPVD1 (GTPase activating protein and VPS9 domains 1)
- TPM2 (tropomyosin 2)
- PVALB (parvalbumin)
- STIMATE (STIM activating enhancer)
- YTHDF1 (YTH N6-methyladenosine RNA binding protein F1)
- NUTF2 (nuclear transport factor 2)
- PKM (pyruvate kinase M1/2)
- NCLN (nicalin)
- SKIC8 (SKI8 subunit of superkiller complex)
- SH3GL3 (SH3 domain containing GRB2 like 3, endophilin A3)
- EFNB3 (ephrin B3)
- PSEN1 (presenilin 1)

Low expression (79):
NFYA, UBA6, MAK16, RAB28, RCHY1, SETD3, CBLL1, DHX15, DNAH3, FDFT1, VPS4B, PDS5A, CAPN9, TRAPPC8, DDIT3, LONRF1, TMEM33, UTP3, POLR2B, RAB33A, CHIC2, LEFTY2, BCKDHB, DCTN6, GRPEL1,
THAP1, KRT9, IL23A, RRS1, SDAD1, KLHL28, PCGF3, INPP4A, ARFGEF1, ELOVL6, ACTR6, LYPLA1, ZNF395, CTBS, ZNF549, MTHFD2L, STAG3, UBE2K, TGFBRAP1, SLC43A1, CCDC14, PIGN, UBE2E1, PPIP5K2, RCOR3,
ATP6V0A2, HNF1A, IRAK4, SCAND2P, NME3, FBXO9, ITPA, MED18, LSM1, FOLR1, ARHGAP35, CTH, PCLO, DCK, CHML, SRP72, SIKE1, SLC11A2, BAG5, ZNF10, ESRRG, NSMAF, RIOK3, TTC27, SS18,
SOS2, AADAC, FNTA, FBXO4
